Organism: Homo sapiens
Source: Probes & Drugs

Targets (9):
- CHRNA1 (cholinergic receptor nicotinic alpha 1 subunit): biochemical pActivity 6.46
- CHRNA2 (cholinergic receptor nicotinic alpha 2 subunit): biochemical pActivity 7.74
- CHRNA3 (cholinergic receptor nicotinic alpha 3 subunit): biochemical pActivity 8.4
- CHRNA4 (cholinergic receptor nicotinic alpha 4 subunit): biochemical pActivity 10.4
- CHRNA5 (cholinergic receptor nicotinic alpha 5 subunit): biochemical pActivity 8.06
- CHRNA7 (cholinergic receptor nicotinic alpha 7 subunit): biochemical pActivity 6.36
- CHRNA9 (cholinergic receptor nicotinic alpha 9 subunit): biochemical pActivity 6.49
- CHRNB2 (cholinergic receptor nicotinic beta 2 subunit): biochemical pActivity 10.3
- CHRNB4 (cholinergic receptor nicotinic beta 4 subunit): biochemical pActivity 7.13

Compound: A-85380
